Gene set: Obesity due to congenital leptin deficiency ORPHA:66628
Species: Homo sapiens
Database: Enrichr library Orphanet Augmented 2021
Set type: genes associated with a disease
Resource: http://www.orphadata.org/

Genes (101):
PLIN5, PECAM1, CD209, CD36, C5AR1, KCNMB1, GTF2IRD2, ACACB, TMEM119, DDX43P1, LAIR1, CICP27, AC012454, SYNE3, C5AR2, SHE, TRIM72, HCAR1, ATP1A4, FABP4, GABPB2, DEFB132, CCDC158, CFD, CSN1S1,
AC016712, GHR, ADCY4, USHBP1, PRELP, MTND1P10, ABCB5, WNT9B, LGALS12, CIBAR1P2, AC110926, GSDMA, TRARG1, CFLAR, SLC36A2, PLIN4, CPM, ADH1B, GCM1, TCF23, PRR23C, IDO2, DAPK2, MFAP5, INMT,
COMP, IGF1, CCNB3P1, SLC19A4P, ADIPOQ, ITIH5, ABCA9, LEP, LILRB5, CLEC1A, AC010886, C1orf167, CCN5, SLC11A1, MTND4P30, HMGB1P39, PKD1L2, MKNK1, PLIN1, STEAP4, BEST1, MYOC, C14orf180, SLC19A3, C4orf36,
CD300LG, AC074019, NOTCH4, PTGIR, THRSP, RBM22P2, AOC4P, AC073065, ACKR2, CIDEC, FP325317, AC073850, KCNA7, PGA3, ELMOD3, ANGPT4, ZIM3, KLHL33, CIDEA, IHO1, VENTX, CTRC, AL049794, LRRN4CL, FCAR,
ANKDD1A
